Organism: Homo sapiens
Source: miEAA, GO Annotations indirect mature

microRNAs (159):
hsa-miR-4659a-3p, hsa-miR-6515-5p, hsa-miR-761, hsa-miR-4789-3p, hsa-miR-192-5p, hsa-miR-199b-3p, hsa-miR-6127, hsa-miR-16-5p, hsa-miR-8077, hsa-miR-15a-5p, hsa-miR-1276, hsa-miR-199a-3p, hsa-miR-4530, hsa-miR-1281, hsa-miR-3619-5p, hsa-miR-6853-3p, hsa-miR-101-3p, hsa-miR-558, hsa-miR-708-3p, hsa-miR-744-5p, hsa-miR-3691-3p, hsa-miR-92b-3p, hsa-miR-1249-5p, hsa-miR-561-5p, hsa-miR-124-3p,
hsa-miR-7157-5p, hsa-miR-4487, hsa-miR-6074, hsa-miR-1976, hsa-miR-6880-5p, hsa-miR-4306, hsa-miR-3927-3p, hsa-miR-132-3p, hsa-miR-607, hsa-miR-92a-3p, hsa-miR-3148, hsa-miR-363-3p, hsa-miR-195-3p, hsa-miR-1206, hsa-miR-545-3p, hsa-miR-3686, hsa-miR-367-3p, hsa-miR-196a-3p, hsa-miR-4485-5p, hsa-miR-376b-3p, hsa-miR-7847-3p, hsa-miR-6739-5p, hsa-miR-195-5p, hsa-miR-25-3p, hsa-miR-6504-3p,
hsa-miR-133b, hsa-miR-3671, hsa-miR-450a-1-3p, hsa-miR-6731-5p, hsa-miR-7854-3p, hsa-miR-214-3p, hsa-miR-1305, hsa-miR-335-5p, hsa-miR-936, hsa-miR-4291, hsa-miR-1304-3p, hsa-miR-198, hsa-miR-7977, hsa-miR-140-5p, hsa-miR-4644, hsa-miR-296-5p, hsa-miR-6778-3p, hsa-miR-5697, hsa-miR-634, hsa-miR-376a-3p, hsa-miR-1226-3p, hsa-miR-181b-5p, hsa-miR-5688, hsa-miR-6851-5p, hsa-miR-6760-5p,
hsa-miR-26b-3p, hsa-miR-1284, hsa-miR-302a-5p, hsa-miR-5192, hsa-miR-4772-3p, hsa-miR-4310, hsa-miR-3160-3p, hsa-miR-4524b-5p, hsa-miR-4659b-3p, hsa-miR-3913-5p, hsa-miR-3935, hsa-miR-5003-3p, hsa-miR-6797-5p, hsa-miR-32-5p, hsa-miR-4638-5p, hsa-miR-144-3p, hsa-miR-495-3p, hsa-miR-2278, hsa-miR-155-5p, hsa-miR-424-5p, hsa-miR-892c-5p, hsa-miR-4729, hsa-miR-582-5p, hsa-miR-1307-3p, hsa-miR-887-5p,
hsa-miR-296-3p, hsa-miR-646, hsa-miR-548p, hsa-miR-6831-5p, hsa-miR-6130, hsa-miR-10a-5p, hsa-miR-6838-5p, hsa-miR-4643, hsa-miR-15b-5p, hsa-miR-627-3p, hsa-miR-4668-5p, hsa-miR-3665, hsa-miR-548c-3p, hsa-miR-4284, hsa-miR-152-5p, hsa-miR-3122, hsa-miR-466, hsa-miR-3153, hsa-miR-6741-3p, hsa-miR-600, hsa-miR-3529-3p, hsa-miR-215-5p, hsa-miR-6513-5p, hsa-miR-759, hsa-miR-222-5p,
hsa-miR-503-5p, hsa-miR-1468-3p, hsa-miR-577, hsa-miR-149-3p, hsa-miR-5589-3p, hsa-miR-4670-3p, hsa-miR-573, hsa-miR-6733-5p, hsa-miR-103a-3p, hsa-miR-205-3p, hsa-miR-3129-5p, hsa-miR-7-1-3p, hsa-miR-8085, hsa-miR-6890-3p, hsa-miR-186-5p, hsa-miR-7-2-3p, hsa-miR-185-5p, hsa-miR-152-3p, hsa-miR-6133, hsa-miR-149-5p, hsa-miR-6134, hsa-miR-497-5p, hsa-miR-4524a-5p, hsa-miR-203a-3p, hsa-miR-506-5p,
hsa-miR-562, hsa-miR-5695, hsa-miR-107, hsa-miR-7109-3p, hsa-miR-451b, hsa-miR-3689d, hsa-miR-4510, hsa-miR-181c-3p, hsa-miR-6129

microRNA set: positive regulation of endothelial cell chemotaxis to fibroblast growth factor (GO:2000546)
